Disease: autosomal recessive nail dysplasia
Species: Homo sapiens
Database: GenCC gene-disease validity submissions
Identifier: MONDO:0029051

Genes (1):
- FZD6 (frizzled class receptor 6): strong (autosomal recessive, Labcorp Genetics (formerly Invitae)) PMID:2286112 PMID:21665003; supportive (autosomal recessive, Orphanet) PMID:21665003
